# Kallikrein hypertension

Organism: Homo sapiens
Source: Enrichr library Rare Diseases AutoRIF ARCHS4 Predictions
Set type: genes associated with a disease
Resource: https://amp.pharm.mssm.edu/geneshot/

Genes (200):
ASGR2, SQSTM1, PLG, HEXB, NAGLU, CHMP4B, GLUD1, FGL1, LRP10, CERS2, C1RL, TMEM127, ACSM5, CTSB, PPARD, CYP2C9, IGF2R, SPSB1, CDC42BPB, GLYCTK, TRIP10, F2, MAPKAPK2, CAPNS1, OSGIN1,
ADH6, KIAA2013, NIBAN2, CLCN7, PCK2, SURF4, ACP2, AOX1, TJP2, LRP1, TFE3, UPF1, FTCD, APOH, MOGS, RRBP1, CTSZ, NUCB1, SNX33, C1S, TNIP1, KNG1, RXRA, MGAT1, SDF4,
ORM1, FURIN, CLPTM1, TRIM25, SLC39A14, APOA5, TGOLN2, WDR81, KHNYN, MVP, HPR, IL13RA1, ISY1-RAB43, UGT2B7, F7, PACSIN2, APOC2, MBL2, CEBPB, CREG1, ZC3H12A, STEAP3, SNX9, ABCD1, CPB2,
SLC2A2, ALB, NR1H4, TBC1D2B, SUPT6H, FGA, SBNO2, OGFR, NR1I2, CTSD, C8B, NINJ1, GJB1, PROC, ANO6, DNM2, DPYS, TMBIM1, TOM1, SPHK1, TPCN1, MGAT4B, SEC16B, PAH, SERPINA4,
C4A, TAOK2, ENG, CTSA, APOC4-APOC2, SLC22A1, WDR1, P4HB, MST1, METRNL, ANPEP, PC, APH1A, OAF, ORM2, NECTIN2, C3, VTN, ATRN, MAN2B1, C1R, SELENOP, CD68, CYP27A1, IER3,
CYFIP1, APOC1, SLC15A3, PFKFB3, ARHGEF10L, MMP14, SRC, SLC38A3, NFE2L1, MINK1, ARG1, LAMP1, C8A, GNS, SLC12A4, GAK, HGD, ZDHHC5, BCL3, FAM20C, SLCO2B1, GRINA, SLC39A7, HDLBP, SERPINF2,
PXDC1, CD81, EPHX1, LASP1, PLEKHM2, NDST1, FGB, RAB35, INF2, ANGPTL3, GAA, TMEM63B, TF, ARHGEF11, ITIH1, SRXN1, SEC61A1, AGPAT3, SIRPA, SLC4A2, TNS3, SQOR, NOP9, MAT1A, C1QC,
C4B, AKT1S1, UGT2B10, H6PD, RAB5C, ITPKC, AMBP, PRODH2, PLXNB2, POR, GRN, SLC38A10, C2, ALDH4A1, CFB, MYO9B, FCGRT, SERPIND1, TICAM1, ANXA11, SAA4, ITIH3, EHD1, SERPINA1, ITIH4
